Organism: Candida albicans SC5314
Source: Gene Ontology annotations
Aspect: biological process
Evidence codes: IEA electronic annotation

Genes annotated directly: acts upstream of or within, IEA (4):
BEM1, CDC24, CDC42, RAS1

GO term: positive regulation of mating projection assembly
Any process that activates or increases the frequency, rate or extent of mating projection assembly.
Identifier: GO:1902917
Synonyms: up regulation of mating projection assembly; up-regulation of mating projection assembly; upregulation of mating projection assembly
Parent terms: is a regulation of mating projection assembly; is a positive regulation of developmental process; is a positive regulation of plasma membrane bounded cell projection assembly; part of positive regulation of conjugation with cellular fusion
Regulates: positively regulates mating projection formation
